Gene list: endoplasmic reticulum-golgi intermediate compartment
Species: Homo sapiens
Database: Harmonizome dataset COMPARTMENTS Curated Protein Localization Evidence Scores
Description: A complex system of membrane-bounded compartments located between endoplasmic reticulum (ER) and the Golgi complex, with a distinctive membrane protein composition; involved in ER-to-Golgi transport. (Gene Ontology, GO_0005793)
Set type: cellular component
Association: protein-cellular component associations by integrating evidence from manual literature curation
Measurement: association by literature curation

Genes (53):
STX17, PDIA6, ERP44, FN1, YIF1A, SURF4, WHAMM, P4HB, ECPAS, LMAN1, LMAN2, HSPA5, RAB37, PROM1, NUCB2, NUCB1, SCYL1, SERPINH1, KDELR1, TMED10, COPB1, ANPEP, TMED1, TMED2, TMED3,
TMED5, TMED7, SLC35H1, DDHD2, GOLGB1, NAT8, TMED9, ERGIC2, TICAM2, PTPN2, LAMP5, SEC22B, MAN1A1, BCAP31, CLN8, UGGT1, ERGIC1, ATP2A1, CA4, MPPE1, GJB2, SEC23IP, RGMB, GNPNAT1, RAB1B,
RER1, DICER1, GOLGA3
